Kinase: CSNK1A1L (casein kinase 1 alpha 1 like)
Species: Homo sapiens
Database: KEA3, mentha library
Content: binding partners from mentha

Interacting proteins (11):
CSNK1A1L, FAM170A, FBXW7, JAM2, TNFRSF1B, JUN, ARRB2, HSCB, TNFRSF1A, CEBPE, VCAM1
